Organism: Mus musculus
Source: Rat Genome Database disease ontology annotations
Evidence codes: IMP mutant phenotype; ISO sequence orthology

Genes annotated directly (17):
- Acadm (acyl-Coenzyme A dehydrogenase, medium chain): ISO from ClinVar PMID:23842438
- Alg8 (ALG8 alpha-1,3-glucosyltransferase): ISO from ClinVar PMID:19862844
- C2cd3 (C2 calcium-dependent domain containing 3): ISO from ClinVar PMID:25741868
- Cnot1 (CCR4-NOT transcription complex, subunit 1): ISO from ClinVar PMID:25741868
- Ednrb (endothelin receptor type B): ISO PMID:8570650
- Fam20c (FAM20C, golgi associated secretory pathway kinase): ISO from ClinVar
- Fancd2 (Fanconi anemia, complementation group D2): IMP PMID:12893777
- Fbn2 (fibrillin 2): ISO from ClinVar
- Insr (insulin receptor): ISO from ClinVar PMID:25741868
- Kcnma1 (potassium large conductance calcium-activated channel, subfamily M, alpha member 1): ISO from CTD PMID:28242822
- Lamc3 (laminin gamma 3): ISO from ClinVar PMID:25741868
- Plvap (plasmalemma vesicle associated protein): ISO from ClinVar PMID:25741868
- Rab3gap2 (RAB3 GTPase activating protein subunit 2): ISO from ClinVar PMID:25741868
- Sgpl1 (sphingosine phosphate lyase 1): ISO from ClinVar PMID:25741868
- Spdl1 (spindle apparatus coiled-coil protein 1): ISO from ClinVar
- Wdr81 (WD repeat domain 81): ISO from ClinVar PMID:25741868
- Zfpm2 (zinc finger protein, multitype 2): IMP PMID:25196150

Disease: Perinatal Death
The death of a FETUS of GESTATIONAL AGE 28 weeks or more, or the death of a live-born INFANT less than 28 days of age.
Identifier: DOID:9008539
Synonyms: neonatal death; Neonatal Deaths; perinatal deaths
Parent terms: is a Death; is a Pregnancy Complications
